NFKB2 (nuclear factor kappa B subunit 2)
Homo sapiens, ChEA3 tissue library, lung

Content: genes co-expressed with the factor in samples of this tissue

Co-expressed genes (300):
KDM6B BCL3 NFKBID ZC3H12A RELB CSRNP1 PPP1R15A NDEL1 JOSD1 USP36 ELL RELT PPP1R15B NFKBIE FOSL2 FMNL1 RNF19B TMEM88 CXCL8 RBKS MEF2D ARL5B CYB5D1 TICAM1 PFKFB3
ITPRIP ATG2A PTGS2 EHD1 NR4A3 SBNO2 CCDC9 NAMPT NFKBIZ NFKB1 ASTL MAP3K8 NONOP2 PLK3 TGIF1 CSNK1G2 AQP9 THAP2 RHBDF2 MXD1 PELI1 WAS GTPBP1 EGR4 MAP3K14
ZDHHC18 TNFAIP3 ZFYVE27 BCL2A1 IER3 C5AR1 TYK2 NUAK2 RP11-12A2.1 OXSR1 YBX3 TRIM39 C17orf107 CLASRP SLC9A8 DHX34 AMPD2 CEBPB SPATA2L TMEM259 ZNF335 JUNB JUND IRAK2 NAMPTP1
KIRREL2 FZR1 TRAF1 DNAJA1 MAP2K3 ZSWIM6 PPRC1 OSM MMP25 RRP12 NOP2 CFP IL4R SIRT1 PDE4B TP53INP2 ICAM1 ADRA2B PPIF LIPN CD83 RP11-779O18.2 DUSP5 NUP98 GCH1
STX4 MTCYBP23 LIF CHRNA10 HCAR3 BCL6 DCAF15 CLEC4E TNIP1 TRAPPC14 TRPM2 RELA GLT1D1 ERF AC006486.9 RP11-925D8.3 IL1RN CTDP1 HCAR2 ZNF653 IL1B CRY1 BHLHE40 TMEM217 ABCA7
VPS9D1 FAM53C PIM3 TRIB1 AC008984.7 GPR84 KLHL15 TFE3 RP1-229K20.5 CLEC4D LILRB2 CSF3R CD300LB REM2 APBB3 GABARAPL1 ICAM4 PLEKHG2 DUSP8 BIRC3 DHX37 METTL25B IER5 PER1 PHOSPHO1
MTND5P32 RUBCNL SAT1 SAFB CSNK1D RBMS1P1 TRPC4AP NLRP3 NFKBIB GMIP XXBAC-BPG246D15.9 SERTAD1 PRR14 YBX2P1 STK11IP FBRS RP11-456P18.2 NFKBIA ARRB2 CDK11B PXN ZFP36 SRGN SAMSN1 PITPNM1
TREML4 ADGRE3 OR2B11 ETS2 ZBTB48 MYBPC3 NPEPL1 ARID5A RFX1 ADGRG3 STX16-NPEPL1 IVNS1ABP C19orf38 PANK4 CSF2RB LRCH4 POLG ZBTB17 TP53BP2 SCO2 TULP2 MIIP NFIL3 CRTC2 NDOR1
VASP TGFB1 IFRD1 FPR1 ADRA2C RP4-669L17.8 ZNF467 PTPN1 ITGAX REXO1 TMCC3 BOLA2P1 MGAM MYBBP1A PLAUR ACOD1 ZCWPW1 MAPKAPK2 TAMALIN TREML5P IL1A CHD1 VSTM1 IRF7 IMPDH1P10
NFAM1 FCAR FAM117A TSPYL2 PPAN PHF1 PRDX3P1 RP11-274B21.3 PITX3 HBEGF RP11-474G23.1 TIPARP EGR3 GRK6 CCL3L3 EREG CDK11A SIK3 NADK RP11-274B21.4 ID3 RALGDS PGS1 GBX2 EFHD2
DDX27 AC005307.3 UBAP1 CRH C19orf81 ACADVL FCGR3B GAPDH POU5F1P3 TP53I13 TNFRSF1A RARA KLF16 WT1 CT62 ARRDC2 SLC25A44 NOC4L USP21 PRR7 LATS2 CHST15 SERPINB8 CTD-2139B15.1 PPP1R10
CLCF1 ELL2 MAP3K3 KLF10 PPTC7 RHOT2 RP11-561B11.1 MTND3P12 CHSY1 C5orf58 NCOA7 ALG1L13P IRF1 NXF1 PNPLA8 SYCP2L MTCO3P23 RNF123 DDX12P SLC66A2 RAB35 C8orf58 TNFRSF10B BAG3 LILRB3
